Set: cdc25c
Organism: Homo sapiens
Source: Harmonizome dataset GeneRIF Biological Term Annotations
Set type: biological term
Association: gene-biological term associations from literature-supported statements describing functions of genes
Measurement: association by literature curation
cell division cycle 25C. This gene is highly conserved during evolution and it plays a key role in the regulation of cell division. The encoded protein is a tyrosine phosphatase and belongs to the Cdc25 phosphatase family. It directs dephosphorylation of cyclin B-bound CDC2 and triggers entry into mitosis. It is also thought to suppress p53-induced growth arrest. Multiple alternatively spliced transcript variants of this gene have been described, however, the full-length nature of many of them is not known. [provided by RefSeq, Jul 2008] (NCBI Entrez Gene Database, 995)

Genes (33):
- ATM (ATM serine/threonine kinase)
- ATR (ATR checkpoint kinase)
- CALM1 (calmodulin 1)
- CCNA2 (cyclin A2)
- CCNB1 (cyclin B1)
- CCND3 (cyclin D3)
- CCNE1 (cyclin E1)
- CDC25B (cell division cycle 25B)
- CDC25C (cell division cycle 25C)
- CDK1 (cyclin dependent kinase 1)
- CDK2 (cyclin dependent kinase 2)
- CDKN1B (cyclin dependent kinase inhibitor 1B)
- CDKN2A (cyclin dependent kinase inhibitor 2A)
- CHEK1 (checkpoint kinase 1)
- CHEK2 (checkpoint kinase 2)
- CSNK2A1 (casein kinase 2 alpha 1)
- EPHB2 (EPH receptor B2)
- FLNA (filamin A)
- FOXM1 (forkhead box M1)
- KIF22 (kinesin family member 22)
- MAPK1 (mitogen-activated protein kinase 1)
- MAPK3 (mitogen-activated protein kinase 3)
- PFKFB3 (6-phosphofructo-2-kinase/fructose-2,6-biphosphatase 3)
- PGR (progesterone receptor)
- PIM1 (Pim-1 proto-oncogene, serine/threonine kinase)
- PKN1 (protein kinase N1)
- PLK1 (polo like kinase 1)
- PLK3 (polo like kinase 3)
- PLK4 (polo like kinase 4)
- SNRPE (small nuclear ribonucleoprotein polypeptide E)
- TP53 (tumor protein p53)
- TP63 (tumor protein p63)
- YWHAG (tyrosine 3-monooxygenase/tryptophan 5-monooxygenase activation protein gamma)
